Gene set: colon
Species: Homo sapiens
Database: Enrichr library Tissue Protein Expression from ProteomicsDB
Set type: proteins with high abundance in a cell line or tissue by mass spectrometry
Resource: https://www.proteomicsdb.org/

Genes (301):
WNT2B, DOK6, PGLYRP3, GPR37L1, SGK2, ZBTB41, PLK3, SLC37A3, ENPP7, PSMB11, AGAP11, SHISA8, ST13P5, ZNF43, WDR76, SCGB2A2, TRIM60, DNAJC4, SAMD15, TFCP2L1, GGNBP2, CLCN2, CHIC2, P2RY14, MAK,
KRTAP13-4, TP53INP1, ELOVL4, NME8, ASIC1, FBXO32, SSTR2, ACVR2B, DCAF4, ACP7, ZHX3, FBXO45, APH1A, KCNK1, SPATA6L, PRRG4, PRDM5, RFTN2, NUAK2, CBFA2T3, PRPH2, ALOXE3, RHBDD3, MOSMO, FAM171B,
ZNF73P, ZNF136, FAM187A, TRIM13, TNKS, POLE2, RAD21L1, FBXO42, CLNK, HOXC10, FAM124B, ARMH1, RUBCNL, DPRX, GPR18, IRGM, GPR63, E2F1, P2RX2, RPUSD1, CCR10, SLC39A4, NR2E3, CELSR2, RBM38,
C6orf163, FHOD3, DLL4, THRSP, CDC14A, INSL5, KRABD2, ST6GAL2, ZNF227, ZNF667, TSPYL2, RNASEK, ASB18, HOXB4, ALX4, TEDDM1, CCR8, OCA2, OR10J6P, LGI4, DRC11, ZNF626, RBM24, RNF148, ALPG,
BRS3, ZNF211, TYW1B, ZBTB8B, WFDC12, GTF2IRD2, SKOR1, RAB1C, DKK2, TMEM234, ACTRT1, NXF5, AFDN-DT, SAP25, TMEM59, UBE2QL1, HORMAD1, ZBED5, CX3CR1, NPY2R, HLX, FOXG1, ZFP42, UNC5C, ZNF821,
BACE1, TMEM67, TDRD6, TRIM41, ZFYVE28, LRCH2, OR52I1, SAXO2, SCNN1D, BCL2L2, PLEKHG7, KLK9, OXER1, ZNF181, CDIN1, VN1R1, ERMAP, ZNF251, HCRTR1, SLC6A9, OR10D3, ULBP3, LYPD5, MALAT1, SYT14,
SLC9D1, NR1I3, NPR1, SHLD1, ZCCHC18, ADAMTS20, SNX32, FOXJ2, PKD1L1, CALN1, TMUB2, CD96, METTL6, CHST4, C8orf48, DOK4, PCDHGB4, LINC01548, USP12, SGPP2, GDF5-AS1, TMEM200A, DKK4, CRCT1, LRRC8E,
SH2D1B, SLC7A14, ANKRD36, SPMIP7, SHE, ZC3H12D, TMCC2, BHLHA15, CABS1, OFCC1, FANCA, LRRC28, FNDC11, CNR1, EPHX4, GRK4, PRSS12, NMBR, INSYN2B, KCNQ2, HDC, WFDC5, PPP1R36, KCNK6, MRFAP1L1,
SLC32A1, NKX2-5, TMEM151A, SPATA8, ZKSCAN4, MRPL52, THAP3, GOLGA6L1, APLNR, EDN1, CRHR1, ASAH2, LEPROTL1, KLB, RBM18, IL9, FDXACB1, ZNF135, HRES1, PCDH19, KNCN, FER1L4, RPS6KA6, SLC1A7, LRP4,
ALLC, ELFN2, PRSS56, MINAR1, SCN3A, CHRM5, DCLK3, PYY, ITM2A, SPRR4, NIPA1, RGS4, PROKR2, LANCL3, PLA2G4D, C16orf82, SLC46A3, AGGF1, FOXM1, MARCHF8, CTC1, BTLA, ZNF658, REG1B, CTSW,
ZNF554, CBLC, ZNF410, FGF11, CYP46A1, SLC30A3, MSLNL, IL27RA, WNT1, ACOT6, ANKRD34B, CD70, ELOA2, ZFP92, ELK3, GIPR, PCDHA8, TRIM58, RNF111, FBXW11, ALK, PATL2, PCDHB6, STX1B, CATSPERD,
ZBED8L, RWDD3, DDI2, FAM43B, SLC10A4, XK, CEBPD, RAD52, MCCD1, ZNF473, LYSMD3, TMEM45A, SERGEF, GPR15, TFAP2B, SOX18, CCDC34, TKTL2, TRIM61, JKAMP, LINGO2, TRPM1, EEIG2, SHISA4, BHLHE40,
CDH26
